AUUCAGA
Mus musculus, miEAA, miRBase Seed family mature

microRNAs (2):
mmu-miR-743a-5p mmu-miR-871-5p
